GO term: CoA-ligase activity
Species: Gallus gallus
Database: Gene Ontology annotations
Description: Catalysis of the reaction: substrate + ATP + CoASH = AMP + diphosphate + substrate-CoA.
Identifier: GO:0016405
Parent terms: is a acid-thiol ligase activity
Child terms with annotated genes: acetyl-CoA synthetase activity (4); succinate-CoA ligase activity (3); acetoacetate-CoA ligase activity (1); cholate-CoA ligase activity (1); malonyl-CoA synthetase activity (1); fatty acid-CoA ligase activity (21)
Aspect: molecular function
Evidence codes: IEA electronic annotation

Genes annotated directly: enables, IEA (4):
- ACSM3 (acyl-CoA synthetase medium-chain family member 3)
- ACSM4 (acyl-CoA synthetase medium-chain family member 4)
- ACSM5 (acyl-CoA synthetase medium-chain family member 5)
- ACSS1A (acyl-CoA synthetase short chain family member 1A)

Further genes annotated to more specific terms (21):
A0A8V1AE78, AACS, ACSBG1, ACSBG2, ACSF2, ACSF3, ACSL1, ACSL3, ACSL4, ACSL5, ACSL6, ACSS1B, ACSS2, ACSS3, SLC27A1, SLC27A2, SLC27A4, SLC27A6, SUCLA2, SUCLG1, SUCLG2
